Organism: Homo sapiens
Source: Enrichr library ARCHS4 TFs Coexp
Set type: genes whose expression correlates most with the named gene across public RNA-seq samples
Resource: http://amp.pharm.mssm.edu/archs4

Genes (299):
ABCC1, ABL1, ACAN, AFAP1L2, AFF1, AKAP13, AKT2, ALDH3A2, ALS2CL, AMOTL2, ANXA1, ANXA8, APLP2, AQP3, ARAP2, ARFGEF2, ARHGAP31, ARHGAP5, ARHGEF12, ARHGEF17, ARHGEF28, ARHGEF34P, ARHGEF5, ASPH, ATOH8,
ATP11A, ATP13A3, ATP13A4, ATP1A1, ATP8A1, ATRN, B3GNT9, BIRC6, BLTP1, BMP8A, C16orf89, CALR, CANX, CAPN14, CAST, CAV2, CAVIN1, CD9, CDC50B, CDH1, CDH26, CLDN1, CLIC3, CLIP4, CMTM4,
CNOT12, COL23A1, COL4A3, COL4A4, COL7A1, COL9A3, CORO6, CPQ, CREB3L2, CRYBG3, CRYGN, CTD-2182N23.1, CTNNA1, CTNNAL1, CTNND1, CYBRD1, CYTH3, DGKI, DIO1, DIO2, DMXL1, DOCK1, DOCK5, DOCK9, DSG3,
DSP, DUOX1, DUOX2, DUOXA1, DYNC1H1, ECM1, EIF4G1, ELOA3P, EMP1, ENTREP1, EPAS1, ESYT3, EVPL, EVPLL, FAM20A, FBN1, FCGBP, FGFBP1, FGFRL1, FHIP1A, FKBP5, FLNB, FLT4, FNDC1, FZD1,
FZD6, GALNT18, GBP6, GCLC, GGT3P, GLIS3, GOLGA8B, GPR87, GPRASP3P1, GPX3, GRHL3, GTF2I, GTF3C1, HDLBP, HECTD1, HEG1, HIRA, HOOK3, HSP90B1, HSPG2, HUWE1, ID1, ID4, IGFBP7, IGHG1,
IGHJ6, IGLV7-46, IL6ST, INPP5J, IRF6, IRS1, ISM1, ITGA3, ITGA9, ITGAV, ITPR3, IVD, IYD, JCAD, JUP, KCNJ16, KCNQ1, KIAA1217, KIAA1671, KIF13A, KIFC3, KIRREL1, KRT13, KRT17, KRT5,
KRT6A, KRT7, LAMA5, LAMB2, LAMC1, LGALS3BP, LIFR, LIPG, LMO7, LONRF3, LPCAT2, LRIG3, LRP1B, LRP2, LRP4, LTBP2, LY6D, MACF1, MAOA, MAP3K6, MATN2, MBTPS1, MCFD2, MET, MPRIP,
MPZL2, MROH1, MROH2A, MTCH1, MUC15, MXRA7, MYH9, MYO1C, MYO5B, MYO9A, MYOF, NDST1, NIBAN2, NID2, NKX2-1, NOD1, NOTCH2, NPNT, NR3C2, NTN4, OSMR, PARM1, PATJ, PAX8, PAX9,
PDE8B, PERP, PKD1P5, PKHD1L1, PKP1, PLA2R1, PLEKHH1, PLPP3, PLS3, PLVAP, PLXNB2, POR, PPL, PPP1R13B, PTPRM, RALGAPA2, RAMP3, RAP1GAP, RAPGEF3, RAPH1, RARG, RBM47, RBMS2, RGL3, RIPK4,
RNASEL, RP11-443P15.2, RRBP1, SAMD11, SASH1, SBF1, SCEL, SCNN1A, SDC2, SEMA3D, SEMA3F, SERPINB13, SETX, SFN, SFTA3, SGMS2, SHC1, SLA, SLC20A2, SLC25A29, SLC26A4, SLC26A7, SLC5A3, SLC5A5, SLC5A8,
SLCO2A1, SLK, SMAD6, SNED1, SNX1, SORBS2, SORD, SPRING1, SPTBN1, ST3GAL1, STARD13, SYNE1, SYNE2, TACSTD2, TAFA2, TANC1, TBX3, TFCP2L1, TG, THSD4, TINAGL1, TMEM245, TMPRSS11A, TMPRSS11D, TMT1A,
TNS1, TNS2, TOM1L2, TP63, TPCN1, TRIM29, TRMT9B, TSHR, UBR4, UNC5C, USP54, UTRN, VEGFA, VEGFC, VPS13D, VSTM4, WDR72, WDR86, YAP1, ZBTB16, ZBTB4, ZBTB7C, ZC3H7B, ZNF804B

Set: FOXE1 human tf ARCHS4 coexpression
